polysaccharide binding
Homo sapiens, Harmonizome dataset GO Molecular Function Annotations 2015

Interacting selectively and non-covalently with any polysaccharide, a polymer of many (typically more than 10) monosaccharide residues linked glycosidically. (Gene Ontology, GO_0030247)

Link: http://amigo.geneontology.org/amigo/term/GO:0030247
Set type: molecular function

Genes (18):
ENPP1 PPP1R3F PTX3 PPP1R3G ENPP3 SUSD2 GPCPD1 VTN TINAGL1 TINAG AGL REG4 SBSPON ENPP2 FCN2 PRG4 ENDOU STBD1
